# Trophectoderm cell, Placenta

Organism: Homo sapiens
Source: CellMarker 2.0
Tissue: Placenta
Condition: normal

Marker genes (8):
- FGFR4 (fibroblast growth factor receptor 4): experiment (PMID 34813178)
- CLDN10 (claudin 10): experiment (PMID 34813178)
- ATP1B3 (ATPase Na+/K+ transporting subunit beta 3): experiment (PMID 34813178)
- POU5F1 (POU class 5 homeobox 1): experiment (PMID 34813178)
- SOX4 (SRY-box transcription factor 4): experiment (PMID 34813178)
- GATA2 (GATA binding protein 2): experiment (PMID 34813178)
- TBX3 (T-box transcription factor 3): experiment (PMID 34813178)
- S100A6 (S100 calcium binding protein A6): experiment (PMID 34813178)

Cell Ontology: CL:0002217
Papers: Establishment of Trophoblast-Like Tissue Model from Human Pluripotent Stem Cells in Three-Dimensional Culture System. Advanced science (Weinheim, Baden-Wurttemberg, Germany) 2021 (PMID 34813178)
